Organism: Homo sapiens
Source: Harmonizome dataset NURSA Protein Complexes
Set type: protein complex
Association: protein-protein complex associations by identification of protein in complex recovered using IP-MS
Measurement: protein complex by immuno-precipitation followed by mass spectrometry

Genes (18):
DIAPH1, DCD, VWA8, FLNA, HSPA2, KIF13A, THEMIS, HSPA6, LMNA, HSP90AB1, USP34, UBQLN1, EEF1G, ARMC7, SRRM2, HSPA5, SF3A1, HSPA1B

Gene set: BL6290 (CEP290)
